Organism: Homo sapiens
Source: Enrichr library COMPARTMENTS Curated 2025
Set type: proteins located in a subcellular compartment
Resource: https://compartments.jensenlab.org/Search

Genes (16):
- CENPC (centromere protein C)
- CENPH (centromere protein H)
- CENPI (centromere protein I)
- CENPK (centromere protein K)
- CENPL (centromere protein L)
- CENPM (centromere protein M)
- CENPN (centromere protein N)
- CENPO (centromere protein O)
- CENPP (centromere protein P)
- CENPQ (centromere protein Q)
- CENPS-CORT (CENPS-CORT readthrough)
- CENPT (centromere protein T)
- CENPU (centromere protein U)
- CENPW (centromere protein W)
- CENPX (centromere protein X)
- ITGB3BP (integrin subunit beta 3 binding protein)

Gene set: INNER KINETOCHORE
